Spinal Cord Injuries
Homo sapiens, miEAA, MNDR precursor

microRNAs (136):
- hsa-let-7f-1
- hsa-let-7f-2
- hsa-mir-1-1
- hsa-mir-1-2
- hsa-mir-101-1
- hsa-mir-101-2
- hsa-mir-103a-1
- hsa-mir-103a-2
- hsa-mir-103b-1
- hsa-mir-103b-2
- hsa-mir-105-1
- hsa-mir-105-2
- hsa-mir-1184-1
- hsa-mir-1233-1
- hsa-mir-1233-2
- hsa-mir-124-1
- hsa-mir-124-2
- hsa-mir-124-3
- hsa-mir-125b-1
- hsa-mir-125b-2
- hsa-mir-128-1
- hsa-mir-128-2
- hsa-mir-1285-1
- hsa-mir-1285-2
- hsa-mir-129-1
- hsa-mir-129-2
- hsa-mir-1302-1
- hsa-mir-1302-2
- hsa-mir-1302-3
- hsa-mir-1302-4
- hsa-mir-1302-5
- hsa-mir-1302-6
- hsa-mir-1302-7
- hsa-mir-1302-8
- hsa-mir-133a-1
- hsa-mir-133a-2
- hsa-mir-135a-1
- hsa-mir-135a-2
- hsa-mir-138-1
- hsa-mir-138-2
- hsa-mir-151a
- hsa-mir-153-1
- hsa-mir-153-2
- hsa-mir-181a-1
- hsa-mir-181a-2
- hsa-mir-181b-1
- hsa-mir-181b-2
- hsa-mir-194-1
- hsa-mir-194-2
- hsa-mir-196a-1
- hsa-mir-196a-2
- hsa-mir-1972-1
- hsa-mir-199a-1
- hsa-mir-199a-2
- hsa-mir-19b-1
- hsa-mir-19b-2
- hsa-mir-203a
- hsa-mir-218-1
- hsa-mir-218-2
- hsa-mir-24-1
- hsa-mir-24-2
- hsa-mir-26a-1
- hsa-mir-26a-2
- hsa-mir-29b-1
- hsa-mir-29b-2
- hsa-mir-30c-1
- hsa-mir-30c-2
- hsa-mir-3130-1
- hsa-mir-3130-2
- hsa-mir-3179-1
- hsa-mir-3179-2
- hsa-mir-3179-3
- hsa-mir-320b-1
- hsa-mir-320b-2
- hsa-mir-320c-1
- hsa-mir-320c-2
- hsa-mir-320d-1
- hsa-mir-320d-2
- hsa-mir-329-1
- hsa-mir-329-2
- hsa-mir-371a
- hsa-mir-376a-1
- hsa-mir-376a-2
- hsa-mir-378d-1
- hsa-mir-378d-2
- hsa-mir-450a-1
- hsa-mir-450a-2
- hsa-mir-451a
- hsa-mir-486-1
- hsa-mir-509-1
- hsa-mir-509-2
- hsa-mir-509-3
- hsa-mir-512-1
- hsa-mir-512-2
- hsa-mir-513a-1
- hsa-mir-513a-2
- hsa-mir-514a-1
- hsa-mir-514a-2
- hsa-mir-514a-3
- hsa-mir-515-1
- hsa-mir-515-2
- hsa-mir-516a-1
- hsa-mir-516a-2
- hsa-mir-516b-1
- hsa-mir-516b-2
- hsa-mir-518a-1
- hsa-mir-518a-2
- hsa-mir-519a-1
- hsa-mir-519a-2
- hsa-mir-521-1
- hsa-mir-521-2
- hsa-mir-526a-1
- hsa-mir-526a-2
- hsa-mir-548a-1
- hsa-mir-548a-2
- hsa-mir-548a-3
- hsa-mir-548d-1
- hsa-mir-548d-2
- hsa-mir-550a-1
- hsa-mir-550a-2
- hsa-mir-550a-3
- hsa-mir-550b-1
- hsa-mir-550b-2
- hsa-mir-663a
- hsa-mir-664a
- hsa-mir-7-1
- hsa-mir-7-2
- hsa-mir-7-3
- hsa-mir-9-1
- hsa-mir-9-2
- hsa-mir-9-3
- hsa-mir-92a-1
- hsa-mir-92a-2
- hsa-mir-941-1
- hsa-mir-941-3
- hsa-mir-941-4
